RASA4 (Homo sapiens): relations recorded in curated interaction databases

RASA4 interacts with APMAP (IntAct/HPRD) [PMID 16169070]; ATF7IP (HPRD) [PMID 15231748]; BMI1 (IntAct) [PMID 34316702]; CLK4 (BioGRID) [PMID 23602568]; ERBB3 (IntAct/HPRD) [PMID 16169070]; FBL (BIND) [PMID 15574333]; HRAS (BioGRID) [PMID 30655611]; IGFBP3 (HPRD) [PMID 11264294]; IGFBP5 (HPRD) [PMID 11264294]; JPT2 (IntAct/HPRD) [PMID 16169070]; NOP56 (BIND) [PMID 15574333]; NOP58 (BIND) [PMID 15574333]; NTRK1 (BioGRID) [PMID 25921289]; OVGP1 (IntAct/HPRD) [PMID 16169070]; PCNA (IntAct) [PMID 26030842]; PHAX (BIND) [PMID 15574333]; PRMT8 (BioGRID) [PMID 18320585]; RRP9 (BIND) [PMID 15574333]; SMAD4 (HPRD) [PMID 15231748]; SSB (BIND) [PMID 15574333]; TGS1 (BIND) [PMID 15574333]; TRIM67 (BioGRID) [PMID 36215168]; XPO1 (BIND) [PMID 15574333].